Organism: Homo sapiens
Source: miEAA, NPInter mature

microRNAs (14):
hsa-miR-143-3p, hsa-miR-204-3p, hsa-miR-205-5p, hsa-miR-21-3p, hsa-miR-211-3p, hsa-miR-3118, hsa-miR-3184-3p, hsa-miR-423-5p, hsa-miR-433-3p, hsa-miR-4770, hsa-miR-485-3p, hsa-miR-6088, hsa-miR-6884-5p, hsa-miR-892c-3p

microRNA set: NONHSAG025677
